Organism: Homo sapiens
Source: Harmonizome dataset GO Cellular Component Annotations 2015
Set type: cellular component

Genes (11):
COG1, COG2, COG3, COG4, COG5, COG6, COG7, COG8, GOLGA3, SCFD1, TMEM115

Gene list: golgi transport complex
A complex of proteins that, in vitro, stimulates intra-Golgi transport; a 13S complex, about 800 kDa in size and consists of at least five polypeptides. In yeast, this complex is called the Sec34/35 complex and is composed of eight subunits (Sec34p, Sec35p, Dor1p, Cod1p, Cod2p, Cod3p, Cod4p, and Cod5p). (Gene Ontology, GO_0017119)
Link: http://amigo.geneontology.org/amigo/term/GO:0017119
